# interrenal gland

Organism: Danio rerio
Source: FishEnrichr library Phenotype GeneRIF Predicted zscore
Set type: genes predicted for the term from their co-expression with genes already linked to it

Genes (74):
ahctf1, aldh1a2, amh, ar, aspm, aurka, bmb, bmp15, buc, ca15b, caprin2, casp2, casp8, cc2d2a, cdk2, cdkl1, cep72, cetn4, cfap53, cldnb, crispld2, cxcl12a, cxcl18b, cyp11a1.2, cyp11c1,
daw1, dmrt1, dnaaf4, dnmt1, drc4, dtl, elavl2, epcam, fdx1b, foxc1b, gsdf, hells, hmgcs1, hmmr, hnf1ba, ift56, irag2, itga6b, itgb3a, jdp2b, kif11, kif17, klf4, mid1ip1l, myh9a,
mylipa, notch2, nus1, pgr, piwil1, pkp2, plk1, prdm5, prok2, sass6, slc25a25a, slc26a6l1, slc2a10, spint1a, spry4, st14a, stat6, stk36, sycp1, tgfb1a, top2a, ttll3, urb2, vegfaa
